tRNA metabolic process
Caenorhabditis elegans, Gene Ontology annotations

The chemical reactions and pathways involving tRNA, transfer RNA, a class of relatively small RNA molecules responsible for mediating the insertion of amino acids into the sequence of nascent polypeptide chains during protein synthesis. Transfer RNA is characterized by the presence of many unusual minor bases, the function of which has not been completely established.

Identifier: GO:0006399
Synonyms: tRNA metabolism
Parent terms: is a RNA metabolic process
Child terms with annotated genes: tRNA processing (87); tRNA transcription (5); tRNA decay (6); tRNA aminoacylation (40); aminoacyl-tRNA metabolism involved in translational fidelity (8)
Aspect: biological process
Evidence codes: IBA biological aspect of ancestor; IEA electronic annotation

Genes annotated directly (1):
- pqn-68 (D-aminoacyl-tRNA deacylase): involved in, IBA; IEA

Further genes annotated to more specific terms (138):
aars-1, aars-2, alkb-8, arch-1, C01G10.10, C04F5.8, C11D2.4, C23G10.7, C35D10.12, C39B5.6, C45G9.2, C53A5.17, cars-1, clpf-1, crn-3, dars-1, dars-2, dph-3, dus-2, E02H1.5, ears-1, ears-2, elac-2, elpc-1, elpc-2,
elpc-3, elpc-4, exos-2, exos-3, exos-7, exos-8, exos-9, F13G3.6, F25B5.5, F26E4.4, F36A2.2, F40F9.10, F46B6.4, F46B6.5, fars-1, fars-2, fars-3, gars-1, glp-4, gro-1, H35B03.2, hars-1, hpo-31, iars-1, iars-2,
JC8.4, K03B4.1, kars-1, lars-1, lars-2, mars-1, mars-2, metl-1, metl-2, moc-3, mpst-1, mpst-2, mpst-3, mpst-4, mpst-5, mpst-6, mpst-7, mtcu-1, mtcu-2, mttu-1, nars-1, nars-2, nath-10, nsun-2, pars-1,
pars-2, popl-1, popl-4, popl-5, prx-10, pus-1, qars-1, R74.7, rars-1, rars-2, rpb-10, rpb-5, rpb-6, rpc-1, rpr-1, rtcb-1, sars-1, sars-2, secs-1, ssb-1, T14B4.1, tag-124, tars-1, tgt-1, tgt-2,
thum-1, thum-3, trm-1, trm-61A, trmt-10A, trmt-10C.1, trmt-10C.2, trmt-6, tsen-2, tsen-34, tsen-54, tut-1, tut-2, urm-1, vars-1, W03F8.4, wars-1, wdr-4, Y32H12A.6, Y37E11B.5, Y37E11B.6, Y41D4A.6, Y48C3A.18, Y48C3A.20, Y49A3A.3,
Y53C12A.10, Y54E10A.6, Y57G11C.43, Y62E10A.24, Y66D12A.7, Y71F9AL.1, Y71H2AM.1, Y73B6BL.29, Y92H12A.5, Y92H12BL.1, yars-1, yars-2, ZK632.14
